# L-aspartate transmembrane transporter activity

Organism: Drosophila melanogaster
Source: Gene Ontology annotations
Aspect: molecular function
Evidence codes: IBA biological aspect of ancestor; IDA direct assay

Enables the transfer of L-aspartate from one side of a membrane to the other. L-aspartate is the anion derived from aspartic acid.

Genes annotated directly (6):
- Ucp4A (Uncoupling protein 4A): enables, IDA (occurs in mitochondrial membrane; part of mitochondrial transmembrane transport) PMID:35162943
- GC2 (Glutamate Carrier 2): enables, IBA
- Eaat2 (Excitatory amino acid transporter 2): enables, IDA PMID:10704415; IBA
- aralar1 (aralar1): enables, IBA
- GC1 (Glutamate Carrier 1): enables, IBA
- Eaat1 (Excitatory amino acid transporter 1): enables, IDA PMID:9664622

Identifier: GO:0015183
Parent terms: is a acidic amino acid transmembrane transporter activity; is a L-amino acid transmembrane transporter activity; is a C4-dicarboxylate transmembrane transporter activity
Child terms with annotated genes: aspartate:glutamate, proton antiporter activity (1)
